Organism: Mus musculus
Source: Institute of Bioinformatics, Enrichment Map gene sets
Note: members projected from human orthologs

Genes (19):
Bcar1, Cdc25c, Cdk1, Crk, Dok1, Fyn, Gab1, Jun, Map2k1, Map2k2, Met, Nfkbia, Ptk2, Ptk2b, Pxn, Raf1, Ret, Rps6ka3, Th

Pathway: GDNF
